Organism: Caenorhabditis elegans
Source: WormEnrichr library GO Molecular Function 2018
Set type: genes annotated to a Gene Ontology molecular function

Genes (11):
- bus-22 (uncharacterized protein)
- bus-4 (N-acetylgalactosaminide beta-1,3-galactosyltransferase)
- C02H6.1 (N-acetylgalactosaminide beta-1,3-galactosyltransferase)
- C16D9.6 (N-acetylgalactosaminide beta-1,3-galactosyltransferase)
- C17A2.3 (N-acetylgalactosaminide beta-1,3-galactosyltransferase)
- C38H2.2 (Glycoprotein-N-acetylgalactosamine 3-beta-galactosyltransferase 1)
- E03H4.3 (N-acetylgalactosaminide beta-1,3-galactosyltransferase)
- F56H6.1 (N-acetylgalactosaminide beta-1,3-galactosyltransferase)
- T09E11.12 (pseudo)
- W09D10.5 (N-acetylgalactosaminide beta-1,3-galactosyltransferase)
- Y38C1AB.1 (N-acetylgalactosaminide beta-1,3-galactosyltransferase)

Gene list: glycoprotein-N-acetylgalactosamine 3-beta-galactosyltransferase activity (GO:0016263)
